# primary ciliary dyskinesia 40

Organism: Rattus norvegicus
Source: Alliance of Genome Resources disease annotations
Evidence codes: IEA electronic annotation

A primary ciliary dyskinesia characterized by a subtle defect in the bend of the distal portion of the cilia, reduced ciliary clearance in-vitro, relatively mild respiratory phenotype and laterality defects in all reported patients that has material basis in homozygous or compound heterozygous mutation in the DNAH9 gene on chromosome 17p12.

Associated genes (1):
- Dnah9 (dynein, axonemal, heavy chain 9): implicated via orthology, IEA based on DNAH9 (Hsa)

Identifier: DOID:0111853
Synonyms: CILD40; DNAH9-RELATED CONDITION; DNAH9-RELATED DISORDERS; primary ciliary dyskinesia 40 with or without situs inversus
Parent terms: is a autosomal recessive disease; is a primary ciliary dyskinesia
